# horn

Organism: Homo sapiens
Source: Harmonizome dataset GeneRIF Biological Term Annotations
Set type: biological term
Association: gene-biological term associations from literature-supported statements describing functions of genes
Measurement: association by literature curation

Genes (23):
ATP7A, BSCL2, CNR1, CREB1, CTNNB1, CTNND2, DISC1, EXOSC3, FKBP1A, GAL, GLE1, HGF, HTRA2, INSR, KCNJ3, LCN2, MET, NGF, OPRM1, RPS6KA2, SCGN, SMN1, UTS2
